Organism: Homo sapiens
Source: Alliance of Genome Resources disease annotations
Evidence codes: IAGP association of genotype and phenotype

Associated genes (3):
- CYP2C9 (cytochrome P450 family 2 subfamily C member 9): implicated, IAGP
- CYP2A6 (cytochrome P450 family 2 subfamily A member 6): implicated, IAGP
- VKORC1 (vitamin K epoxide reductase complex subunit 1): implicated, IAGP

Disease: warfarin resistance
An inherited metabolic disorder that is characterized by a high tolerance for the drug warfarin.
Identifier: DOID:0080665
Synonyms: Coumarin Resistance; poor metabolism of coumarin
Parent terms: is a inherited metabolic disorder
